# astral microtubule

Organism: Canis lupus familiaris
Source: Gene Ontology annotations
Aspect: cellular component
Evidence codes: IEA electronic annotation

Any of the spindle microtubules that radiate in all directions from the spindle poles and are thought to contribute to the forces that separate the poles and position them in relation to the rest of the cell.

Genes annotated directly (3):
- MAP9 (microtubule associated protein 9): located in, IEA
- FAM161A (FAM161 centrosomal protein A): located in, IEA
- KIF18B (kinesin family member 18B): located in, IEA

Further genes annotated to more specific terms (5):
- NUMA1 (nuclear mitotic apparatus protein 1)
- KIF18A (kinesin family member 18A)
- MAPRE3 (microtubule associated protein RP/EB family member 3)
- CCSAP (centriole, cilia and spindle associated protein)
- MISP (mitotic spindle positioning)

Identifier: GO:0000235
Parent terms: is a spindle microtubule; is a cytoplasmic microtubule; part of aster
Child terms with annotated genes: mitotic spindle astral microtubule (6)
